distal amyotrophy
Homo sapiens, Harmonizome dataset HPO Gene-Disease Associations

Muscular atrophy affecting muscles in the distal portions of the extremities. (Human Phenotype Ontology, HP_0003693)

Link: http://compbio.charite.de/hpoweb/showterm?id=HP:0003693
Set type: phenotype
Association: gene-phenotype associations by mapping disease genes to disease phenotypes
Measurement: association by data aggregation

Genes (77):
ABCA1, ABHD12, AGL, ALS2, ANG, APTX, ASAH1, ATL1, ATP7A, ATXN1, ATXN2, ATXN3, B4GALNT1, BSCL2, C19orf12, CCT5, COASY, DCAF8, DCTN1, DNM2, DOK7, DYSF, EGR2, FGD4, FLNC,
GAN, GARS1, GDAP1, GJB1, GNE, HSPB1, HSPB8, IGHMBP2, INF2, KDM5C, KIF1B, KIF1C, LITAF, LMNA, LRSAM1, MED25, MFN2, MPZ, MRE11, MTMR2, MYOT, NDRG1, NEFL, PLEKHG5, PLOD3,
PMP22, PNPLA6, PRPS1, PRX, RAB7A, REEP1, SACS, SBF2, SETX, SH3TC2, SLC39A13, SLC52A3, SLC5A7, SOX10, SPART, SPG11, TCAP, TDP1, TIA1, TPM3, TRPV4, TYMP, VCP, YARS1, ZBTB20,
ZC4H2, ZFYVE26
